Transcription factor: ZNF211 (zinc finger protein 211)
Species: Homo sapiens
Database: ChEA3 tissue library, upper GI
Content: genes co-expressed with the factor in samples of this tissue

Co-expressed genes (300):
H2BC18, PDPR, RP11-15B24.5, RP4-777O23.3, ANOS2P, C1QTNF3-AMACR, ENPP7P1, OS9, TAOK1, ANKRD18EP, ABCB4, PDPK2P, ALG1L2, RSU1P3, AC068279.3, ZNF410, TNNC1, RP11-211N8.3, CA3, RP11-343C2.7, SUV39H1, RP11-335G20.7, RP11-274B21.2, CTC-471F3.5, RPL23AP11,
CTD-2331H12.5, ENPP7P4, ACTG1P10, RP11-475I24.9, SERTM2, PMM2, RIOX1, OR2C3, ARHGEF25, GAPDHS, TRIM17, AC092835.2, GOLM2, MYH7, HSD3BP5, RP11-1280N14.3, CHRM1, COX7BP2, TUBB8B, MYOT, ST6GALNAC6, YTHDF3, TP53TG3D, CYP19A1, KRT18P7,
PTCHD3P1, MYADM, TTN, ORM1, ACTG1P3, RNY4P13, RP11-403F21.4, LRRC37A15P, KRT8P46, FGL1, AC093724.2, RP11-248C1.3, REP15, BTNL10P, TBC1D3B, RP11-23J9.7, MYBPC1, PCBP2, HNRNPA1P7, IFNWP19, CD101, RP11-756A22.7, ADAM21, CSPG4P11, AC010547.9,
CACNA1S, BAHD1, DDIT4L, BLID, FAM86HP, PRSS51, CPSF1P1, DPYS, FAM91A3P, OR5BA1P, ZBTB45P2, RP11-119D9.4, RP11-50E11.2, RPL23AP34, RP5-1173I20.1, RP11-495P10.10, RP11-303G3.6, RBBP4P2, TUBA3D, CPO, ILK, NDUFV2P1, RP11-145E5.5, ZP3RP, BEND3P3,
KRT18P60, CTB-75G16.1, UBE2L2, CYP27B1, NUS1P2, HLA-J, CH17-478G19.2, ZBTB32, RP11-55J15.2, C8B, SPDYE2B, CSPG4P13, LDHAL6B, FDPSP7, SPTLC1P1, TPBGL, PDXDC1, ADH1A, NRN1L, CICP16, HPD, SPDYE18, AC012501.3, UHRF2P1, C3orf85,
CYP4F25P, RP11-885B4.2, DEFB109B, RP11-65N13.6, XXBAC-BPG181B23.6, BMS1P3, RP11-404P21.9, IGHE, RP11-100G15.12, AQP2, AC131097.4, CCPG1, PGBD4P3, FAM25BP, AC004381.8, KRTAP5-2, AGAP13P, RPL23AP1, SIGLEC6, UBE2L4, VWFP1, RAET1G, RP11-274B21.13, BP-2171C21.2, DUXAP8,
KCNK4, AC010642.2, RP11-73B2.6, RP11-551L14.8, CTD-2547E10.6, AC027682.1, PDZK1P1, SAA4, ANKRD20A17P, RAB40AL, ST3GAL1P1, AP005242.1, RNF2P1, RP11-848G14.2, KRT8P47, SAA2-SAA4, NLRP3P1, MED28P7, CTC-250P20.2, RP11-27I1.4, RP11-419C5.2, RP11-106M3.2, RP11-262H14.11, NUP210P3, CDRT15P1,
TSSK1B, RP11-69H7.2, RP11-134G8.6, POLDIP2, RP11-456N14.6, RP11-141C7.5, MT1DP, IGKJ1, HCG22, BMS1P7, OOSP1, RP11-236F9.2, AC096579.13, GPR79P, RP3-465N24.5, RP11-84A14.6, C3orf80, RPL23AP42, GPR78, IGKJ2, AP002884.2, RP11-369J21.13, XXBAC-BPG32J3.20, TMSB4XP6, LILRA3,
CLDN34, RP11-392E22.5, ACOT6, OR5BK1P, HHATL, RP11-403P17.5, IGKJ4, PCBP2P1, TRGV2, OR7E28P, PKD1L3, PPP1R9B, FAM25A, CYP4F23P, OR8T1P, RP11-403I13.9, AC018804.6, PPP1R2P1, SIGLEC22P, CATSPERZ, SNX18P26, RP11-346M5.1, CDRT15, RP11-343C2.9, ANTXRL,
AL450992.6, FAM91A1, IGHGP, ANTXRLP1, RP11-384K6.6, RP11-23J9.6, WHR1B, RP11-690I21.3, AC007272.3, CTD-2285G11.1, IFITM4P, RP3-511B24.5, CTD-2575K13.6, TRGV1, RP11-508N22.9, RP11-15B24.3, RP11-81A22.5, RAB27B, RP11-1221G12.2, TUBA3E, C5orf67, RP11-1036E20.7, TSSK2, TRBV27, RP11-192N10.2,
CALML3, CYP4A26P, AC073464.7, RP11-723O4.3, GRIFIN, MAGEB17, RP11-403I13.4, RP11-58C22.1, NBPF5P, AC003958.1, KRT41P, PARP4P3, RBMY2BP, ULK4P2, YAP1, GCSHP3, LDC1P, SFTA3, OR6E1P, DPPA2P4, BMS1P2, FAM238A, RP1-37E16.12, IL9RP3, RP11-702H23.2,
SYNM, AKR1C8, BMS1P21, MRPS6P2, TRGV3, OR1H1P, IMPA1P1, REG3G, RP11-618P13.1, CTD-2313N18.7, AC007389.1, CYP2G1P, NBPF7P, MAL2, AC144568.4, ANKRD18CP, KIAA0040, RP11-157L3.6, FAM25C, FAM187B2P, BPIFB9P, ZNF705EP, RP11-193F5.4, UMOD, OR5BT1P
